# TG(20:1(11Z)/18:2(9Z,12Z)/18:3(6Z,9Z,12Z))

Organism: Homo sapiens
Source: Harmonizome dataset HMDB Metabolites of Enzymes
Set type: metabolite
Association: protein-metabolite associations by manual literature curation
Measurement: association by literature curation

Genes (34):
- APOA1 (apolipoprotein A1)
- APOA4 (apolipoprotein A4)
- APOA5 (apolipoprotein A5)
- APOB (apolipoprotein B)
- APOC3 (apolipoprotein C3)
- APOE (apolipoprotein E)
- CD36 (CD36 molecule (CD36 blood group))
- CEL (carboxyl ester lipase)
- CES1 (carboxylesterase 1)
- CETP (cholesteryl ester transfer protein)
- CPT1A (carnitine palmitoyltransferase 1A)
- CPT1B (carnitine palmitoyltransferase 1B)
- CPT2 (carnitine palmitoyltransferase 2)
- DGAT1 (diacylglycerol O-acyltransferase 1)
- DGAT2 (diacylglycerol O-acyltransferase 2)
- LIPA (lipase A, lysosomal acid type)
- LIPC (lipase C, hepatic type)
- LIPE (lipase E, hormone sensitive type)
- LIPF (lipase F, gastric type)
- LIPG (lipase G, endothelial type)
- LPL (lipoprotein lipase)
- MGLL (monoglyceride lipase)
- MOGAT1 (monoacylglycerol O-acyltransferase 1)
- MOGAT2 (monoacylglycerol O-acyltransferase 2)
- MOGAT3 (monoacylglycerol O-acyltransferase 3)
- MTTP (microsomal triglyceride transfer protein)
- P4HB (prolyl 4-hydroxylase subunit beta)
- PLB1 (phospholipase B1)
- PNLIP (pancreatic lipase)
- PNLIPRP1 (pancreatic lipase related protein 1)
- PNLIPRP2 (pancreatic lipase related protein 2 (gene/pseudogene))
- PNPLA3 (patatin like domain 3, 1-acylglycerol-3-phosphate O-acyltransferase)
- PNPLA4 (patatin like domain 4, phospholipase and triacylglycerol lipase)
- SLC27A1 (solute carrier family 27 member 1)

Link: http://www.hmdb.ca/metabolites/HMDB50590
